# positive regulation of lymphotoxin A production

Organism: Rattus norvegicus
Source: Gene Ontology annotations
Aspect: biological process
Evidence codes: IEA electronic annotation; ISO sequence orthology

Any process that activates or increases the frequency, rate, or extent of lymphotoxin A production.

Genes annotated directly (1):
- Il17f (interleukin 17F): involved in, IEA; ISO

Identifier: GO:0032761
Synonyms: positive regulation of LTA production; positive regulation of lymphotoxin-alpha production; positive regulation of TNF-beta production; positive regulation of tumor necrosis factor-beta production; up regulation of lymphotoxin A production; up-regulation of lymphotoxin A production
Parent terms: is a regulation of lymphotoxin A production; is a positive regulation of protein metabolic process; is a positive regulation of tumor necrosis factor superfamily cytokine production
Regulates: positively regulates lymphotoxin A production
